# Noonan syndrome 12

Organism: Drosophila melanogaster
Source: Alliance of Genome Resources disease annotations
Evidence codes: IEA electronic annotation

A Noonan syndrome characterized by macrocephaly, facial anomalies including hypertelorism, downslanting palpebral fissures, and low-set ears, and other Noonan syndrome features that has material basis in heterozygous mutation in the RRAS2 gene on chromosome 11p15.2.

Associated genes (1):
- Ras64B (Ras oncogene at 64B): implicated via orthology, IEA based on RRAS2 (Hsa)

Identifier: DOID:0112170
Synonyms: NS12; RRAS2-RELATED CONDITION
Parent terms: is a autosomal dominant disease; is a Noonan syndrome
